# carbohydrate metabolic process (GO:0005975)

Organism: Homo sapiens
Source: miEAA, GO Annotations indirect mature

microRNAs (716):
hsa-miR-5587-3p hsa-miR-887-5p hsa-miR-6802-5p hsa-miR-3157-5p hsa-miR-181a-5p hsa-miR-125b-2-3p hsa-miR-335-3p hsa-miR-92a-1-5p hsa-miR-1304-5p hsa-miR-4465 hsa-miR-6077 hsa-miR-4690-3p hsa-miR-5585-3p hsa-miR-4675 hsa-miR-607 hsa-miR-132-3p hsa-miR-3944-5p hsa-miR-4645-3p hsa-miR-4676-3p hsa-miR-450b-5p hsa-miR-4433a-3p hsa-miR-4694-3p hsa-miR-4433b-3p hsa-miR-10b-5p hsa-miR-3130-3p
hsa-miR-6735-3p hsa-miR-7162-3p hsa-miR-1228-3p hsa-miR-4796-3p hsa-miR-200b-5p hsa-miR-1250-3p hsa-miR-524-5p hsa-miR-646 hsa-miR-99b-5p hsa-miR-1229-3p hsa-miR-212-5p hsa-miR-548d-3p hsa-miR-520d-5p hsa-miR-6745 hsa-miR-4486 hsa-miR-34b-3p hsa-miR-200a-5p hsa-miR-6831-3p hsa-miR-6873-5p hsa-miR-34c-3p hsa-miR-6822-3p hsa-miR-4310 hsa-miR-889-3p hsa-miR-504-5p hsa-miR-3162-5p
hsa-miR-4308 hsa-miR-3622b-3p hsa-miR-4755-5p hsa-miR-331-3p hsa-miR-4292 hsa-miR-302e hsa-miR-520c-3p hsa-miR-3689b-3p hsa-miR-515-5p hsa-miR-6504-3p hsa-miR-4526 hsa-miR-649 hsa-miR-3187-5p hsa-miR-5006-3p hsa-miR-4757-5p hsa-miR-4726-3p hsa-miR-6840-3p hsa-miR-135a-3p hsa-miR-6893-5p hsa-miR-30c-5p hsa-miR-6847-3p hsa-miR-20a-5p hsa-miR-3163 hsa-miR-1234-3p hsa-miR-6746-5p
hsa-miR-107 hsa-miR-4638-5p hsa-miR-3689a-3p hsa-miR-4302 hsa-miR-4695-5p hsa-miR-4656 hsa-miR-30c-2-3p hsa-miR-541-3p hsa-miR-498-5p hsa-miR-6864-3p hsa-miR-519d-3p hsa-miR-3907 hsa-miR-484 hsa-miR-6734-5p hsa-miR-873-3p hsa-miR-4772-3p hsa-miR-512-3p hsa-miR-1-5p hsa-miR-302a-3p hsa-miR-6787-3p hsa-miR-1914-3p hsa-miR-6834-5p hsa-miR-30c-1-3p hsa-miR-302a-5p hsa-miR-3180-5p
hsa-miR-551b-5p hsa-miR-6760-5p hsa-miR-302d-3p hsa-miR-552-5p hsa-miR-6846-5p hsa-miR-3164 hsa-miR-562 hsa-miR-302b-3p hsa-miR-6785-5p hsa-miR-3650 hsa-miR-1185-1-3p hsa-miR-522-3p hsa-miR-3973 hsa-miR-548m hsa-miR-4649-5p hsa-miR-6853-5p hsa-miR-1257 hsa-miR-124-3p hsa-miR-134-5p hsa-miR-6778-3p hsa-miR-1260b hsa-miR-4683 hsa-miR-374b-5p hsa-miR-4780 hsa-miR-6851-5p
hsa-miR-3122 hsa-miR-3135a hsa-miR-510-5p hsa-miR-507 hsa-miR-5693 hsa-miR-93-5p hsa-miR-4293 hsa-miR-1180-3p hsa-miR-1296-5p hsa-miR-6791-5p hsa-miR-3620-5p hsa-miR-130a-5p hsa-miR-298 hsa-miR-3142 hsa-miR-324-5p hsa-miR-6820-3p hsa-miR-615-3p hsa-miR-873-5p hsa-miR-3664-3p hsa-miR-4668-3p hsa-miR-6862-3p hsa-miR-5186 hsa-miR-4790-5p hsa-miR-4797-5p hsa-miR-183-3p
hsa-miR-6890-5p hsa-miR-1185-2-3p hsa-miR-6134 hsa-miR-548x-3p hsa-miR-1-3p hsa-miR-665 hsa-miR-1255b-5p hsa-miR-1226-3p hsa-miR-6780a-5p hsa-miR-548l hsa-miR-3913-3p hsa-miR-6130 hsa-miR-615-5p hsa-miR-4712-5p hsa-miR-4514 hsa-miR-5001-3p hsa-miR-762 hsa-miR-5699-3p hsa-miR-6754-5p hsa-miR-527 hsa-miR-595 hsa-miR-374a-5p hsa-miR-766-3p hsa-miR-148b-3p hsa-miR-2467-3p
hsa-miR-5580-3p hsa-miR-92b-5p hsa-miR-4522 hsa-miR-3680-3p hsa-miR-661 hsa-miR-4252 hsa-miR-579-3p hsa-miR-4708-3p hsa-miR-23c hsa-miR-8069 hsa-miR-7151-3p hsa-miR-7704 hsa-miR-363-5p hsa-miR-6089 hsa-miR-3137 hsa-miR-548z hsa-miR-17-3p hsa-miR-3714 hsa-miR-4516 hsa-miR-4786-5p hsa-miR-362-3p hsa-miR-619-5p hsa-miR-544b hsa-miR-6129 hsa-miR-758-3p
hsa-miR-3184-5p hsa-miR-6510-3p hsa-miR-4768-3p hsa-miR-6860 hsa-miR-339-5p hsa-miR-136-5p hsa-miR-383-3p hsa-miR-4430 hsa-miR-6513-3p hsa-miR-4326 hsa-miR-199a-3p hsa-miR-514b-3p hsa-miR-1587 hsa-miR-627-3p hsa-miR-32-5p hsa-miR-4436a hsa-miR-5194 hsa-miR-520h hsa-miR-1304-3p hsa-miR-520b-3p hsa-miR-548ah-3p hsa-miR-6829-3p hsa-miR-9-5p hsa-miR-34a-5p hsa-miR-1285-3p
hsa-miR-1226-5p hsa-miR-504-3p hsa-miR-223-3p hsa-miR-15b-5p hsa-miR-3619-5p hsa-miR-143-3p hsa-miR-6799-5p hsa-miR-142-3p hsa-let-7a-5p hsa-miR-922 hsa-miR-4728-5p hsa-miR-606 hsa-miR-587 hsa-miR-4719 hsa-miR-4488 hsa-miR-4421 hsa-miR-6857-3p hsa-miR-548aj-3p hsa-let-7b-5p hsa-miR-20b-5p hsa-miR-455-3p hsa-miR-6807-5p hsa-miR-2861 hsa-miR-5696 hsa-miR-670-3p
hsa-miR-5583-3p hsa-miR-6510-5p hsa-miR-4709-3p hsa-miR-383-5p hsa-miR-1292-3p hsa-miR-4434 hsa-miR-450a-1-3p hsa-miR-193a-3p hsa-miR-148a-5p hsa-miR-5703 hsa-miR-6848-5p hsa-miR-1249-5p hsa-miR-6808-5p hsa-miR-4698 hsa-miR-4708-5p hsa-miR-30e-5p hsa-miR-8079 hsa-miR-30b-5p hsa-miR-1295b-3p hsa-miR-149-3p hsa-miR-6511a-5p hsa-miR-671-5p hsa-miR-5685 hsa-miR-5591-3p hsa-miR-7152-5p
hsa-miR-3143 hsa-miR-143-5p hsa-miR-1255a hsa-miR-1224-3p hsa-miR-377-5p hsa-miR-3185 hsa-miR-3192-5p hsa-miR-4765 hsa-miR-335-5p hsa-miR-654-5p hsa-miR-6780b-3p hsa-miR-3136-5p hsa-miR-4789-3p hsa-miR-3977 hsa-miR-6836-3p hsa-miR-1277-5p hsa-miR-8068 hsa-miR-6884-5p hsa-miR-378a-5p hsa-miR-190a-3p hsa-miR-23b-3p hsa-miR-4471 hsa-miR-6764-5p hsa-miR-4279 hsa-miR-6821-3p
hsa-miR-3614-5p hsa-miR-296-3p hsa-miR-490-3p hsa-miR-6849-3p hsa-miR-548ae-3p hsa-miR-8087 hsa-miR-26b-5p hsa-miR-340-5p hsa-miR-4659b-3p hsa-miR-1273h-5p hsa-miR-520a-5p hsa-miR-2115-5p hsa-miR-1244 hsa-miR-5189-5p hsa-miR-548k hsa-miR-4498 hsa-miR-20b-3p hsa-miR-943 hsa-miR-5582-3p hsa-miR-365b-3p hsa-miR-4282 hsa-miR-548h-3p hsa-miR-34c-5p hsa-miR-3609 hsa-miR-8085
hsa-miR-4510 hsa-miR-7977 hsa-miR-744-5p hsa-miR-493-5p hsa-miR-203b-3p hsa-miR-4641 hsa-miR-6165 hsa-miR-1266-3p hsa-miR-3620-3p hsa-miR-489-3p hsa-miR-21-3p hsa-miR-375-3p hsa-miR-500a-5p hsa-miR-329-3p hsa-miR-3672 hsa-miR-506-3p hsa-miR-7-5p hsa-miR-345-5p hsa-miR-8054 hsa-miR-6830-5p hsa-miR-186-5p hsa-miR-4270 hsa-miR-1200 hsa-miR-6770-5p hsa-miR-8063
hsa-miR-4323 hsa-miR-6894-5p hsa-miR-6133 hsa-miR-370-3p hsa-miR-216a-3p hsa-miR-8485 hsa-miR-5193 hsa-miR-1305 hsa-miR-4474-5p hsa-miR-548aw hsa-miR-3660 hsa-miR-6749-3p hsa-miR-8052 hsa-miR-7113-5p hsa-miR-576-3p hsa-miR-129-5p hsa-miR-1179 hsa-miR-216a-5p hsa-miR-548t-5p hsa-miR-593-3p hsa-miR-122b-3p hsa-miR-3133 hsa-miR-6836-5p hsa-miR-4790-3p hsa-miR-122-5p
hsa-miR-519e-5p hsa-miR-3121-3p hsa-miR-580-5p hsa-miR-6132 hsa-miR-3158-3p hsa-miR-6806-5p hsa-miR-3154 hsa-miR-4770 hsa-miR-6790-3p hsa-miR-219b-3p hsa-miR-6769a-3p hsa-miR-525-5p hsa-miR-1292-5p hsa-miR-3681-3p hsa-miR-8059 hsa-miR-6753-5p hsa-miR-3622a-3p hsa-miR-4722-5p hsa-miR-4741 hsa-miR-512-5p hsa-miR-3190-5p hsa-miR-612 hsa-miR-3118 hsa-miR-1321 hsa-miR-6791-3p
hsa-miR-6736-3p hsa-miR-4473 hsa-miR-8064 hsa-miR-1247-3p hsa-miR-520d-3p hsa-miR-92b-3p hsa-miR-548bb-3p hsa-miR-6516-5p hsa-miR-548c-3p hsa-miR-140-3p hsa-miR-4468 hsa-miR-1286 hsa-miR-3155b hsa-miR-7515 hsa-miR-7107-5p hsa-miR-20a-3p hsa-miR-6808-3p hsa-miR-30b-3p hsa-miR-24-3p hsa-miR-6734-3p hsa-miR-4524b-3p hsa-miR-214-3p hsa-miR-365a-3p hsa-miR-6888-5p hsa-miR-6512-3p
hsa-miR-1827 hsa-miR-650 hsa-miR-3916 hsa-miR-6738-5p hsa-miR-6885-3p hsa-miR-4769-5p hsa-miR-5586-5p hsa-miR-452-5p hsa-miR-5087 hsa-miR-211-5p hsa-miR-365b-5p hsa-miR-670-5p hsa-miR-346 hsa-miR-3941 hsa-miR-130b-5p hsa-miR-3135b hsa-miR-25-5p hsa-miR-1246 hsa-miR-548v hsa-miR-5003-3p hsa-miR-3120-5p hsa-miR-6893-3p hsa-miR-6720-5p hsa-miR-6729-5p hsa-miR-7157-5p
hsa-miR-218-5p hsa-miR-4666a-5p hsa-miR-3155a hsa-miR-6869-5p hsa-miR-4517 hsa-miR-514a-3p hsa-miR-4269 hsa-miR-660-3p hsa-miR-3663-3p hsa-miR-4423-5p hsa-miR-4743-3p hsa-miR-4439 hsa-miR-3913-5p hsa-miR-6815-5p hsa-miR-6886-5p hsa-miR-496 hsa-miR-372-3p hsa-miR-485-5p hsa-miR-3065-5p hsa-miR-514a-5p hsa-miR-6865-5p hsa-miR-103a-3p hsa-miR-623 hsa-miR-365a-5p hsa-miR-4739
hsa-miR-5700 hsa-miR-6499-3p hsa-miR-3910 hsa-miR-183-5p hsa-miR-4524b-5p hsa-miR-4443 hsa-miR-6878-3p hsa-miR-15a-5p hsa-miR-299-5p hsa-miR-4478 hsa-miR-7154-3p hsa-miR-4537 hsa-miR-6088 hsa-miR-3176 hsa-miR-3667-3p hsa-miR-3662 hsa-miR-1290 hsa-miR-98-5p hsa-miR-3689c hsa-miR-424-5p hsa-miR-5001-5p hsa-miR-4652-3p hsa-miR-6784-3p hsa-miR-6501-5p hsa-miR-1297
hsa-miR-215-5p hsa-miR-6838-5p hsa-miR-6888-3p hsa-miR-25-3p hsa-miR-548n hsa-miR-6804-3p hsa-miR-6515-5p hsa-miR-378a-3p hsa-miR-6821-5p hsa-miR-3929 hsa-miR-508-5p hsa-miR-4659a-3p hsa-miR-7106-5p hsa-miR-6875-3p hsa-miR-548az-5p hsa-miR-3121-5p hsa-miR-548av-5p hsa-miR-195-5p hsa-miR-4801 hsa-miR-766-5p hsa-miR-4793-3p hsa-miR-26a-5p hsa-miR-548aq-3p hsa-miR-4789-5p hsa-miR-4803
hsa-miR-520g-3p hsa-miR-557 hsa-miR-6792-3p hsa-miR-3150b-3p hsa-miR-3167 hsa-miR-6788-5p hsa-miR-7703 hsa-miR-6829-5p hsa-miR-4691-5p hsa-miR-640 hsa-miR-17-5p hsa-miR-892c-5p hsa-miR-4709-5p hsa-miR-939-3p hsa-miR-548as-3p hsa-miR-1184 hsa-miR-516a-3p hsa-miR-4290 hsa-miR-149-5p hsa-miR-342-5p hsa-miR-520e-3p hsa-miR-548am-3p hsa-miR-5089-5p hsa-miR-6880-5p hsa-miR-3922-3p
hsa-miR-6513-5p hsa-let-7a-3p hsa-miR-140-5p hsa-miR-6771-3p hsa-miR-8081 hsa-miR-4731-3p hsa-miR-658 hsa-miR-518a-5p hsa-miR-760 hsa-miR-187-5p hsa-miR-6506-5p hsa-miR-154-5p hsa-miR-3652 hsa-miR-6802-3p hsa-miR-28-5p hsa-miR-6744-3p hsa-miR-5011-5p hsa-miR-6728-3p hsa-miR-128-3p hsa-let-7f-2-3p hsa-miR-367-3p hsa-miR-363-3p hsa-miR-3689d hsa-miR-519b-3p hsa-miR-6797-5p
hsa-miR-759 hsa-miR-328-3p hsa-miR-193b-3p hsa-miR-1306-5p hsa-miR-1288-5p hsa-miR-6779-5p hsa-miR-6835-3p hsa-miR-4257 hsa-miR-8055 hsa-miR-3943 hsa-miR-1915-3p hsa-miR-6813-3p hsa-miR-1301-5p hsa-miR-876-5p hsa-miR-5571-5p hsa-miR-6895-3p hsa-miR-106b-5p hsa-miR-6514-5p hsa-miR-4524a-3p hsa-miR-6855-3p hsa-miR-3664-5p hsa-miR-4654 hsa-miR-5692c hsa-miR-106a-5p hsa-miR-5692b
hsa-miR-3670 hsa-miR-23a-3p hsa-miR-503-5p hsa-miR-6818-3p hsa-miR-4692 hsa-miR-423-5p hsa-miR-10a-5p hsa-miR-603 hsa-miR-3125 hsa-miR-548ah-5p hsa-miR-3165 hsa-miR-5586-3p hsa-miR-122-3p hsa-miR-6715b-5p hsa-miR-1910-3p hsa-miR-6765-3p hsa-miR-7160-5p hsa-miR-204-5p hsa-miR-6502-5p hsa-miR-338-3p hsa-miR-4530 hsa-miR-6086 hsa-miR-6728-5p hsa-miR-1178-5p hsa-miR-6850-3p
hsa-miR-320a-3p hsa-miR-4438 hsa-miR-4426 hsa-miR-4315 hsa-miR-6500-3p hsa-miR-6760-3p hsa-miR-4784 hsa-miR-6782-5p hsa-miR-340-3p hsa-miR-1303 hsa-miR-421 hsa-miR-4268 hsa-miR-4511 hsa-miR-373-3p hsa-miR-516b-3p hsa-miR-192-5p hsa-miR-664b-3p hsa-miR-548ac hsa-miR-16-5p hsa-miR-4662b hsa-miR-3612 hsa-miR-92a-3p hsa-miR-744-3p hsa-miR-4286 hsa-miR-6883-5p
hsa-miR-4524a-5p hsa-miR-221-3p hsa-miR-6127 hsa-miR-6859-5p hsa-miR-155-5p hsa-miR-539-5p hsa-miR-520a-3p hsa-miR-6847-5p hsa-miR-3074-5p hsa-miR-1976 hsa-miR-222-3p hsa-miR-1245a hsa-miR-6771-5p hsa-miR-3686 hsa-miR-767-5p hsa-miR-4756-5p hsa-miR-1237-5p hsa-miR-6731-5p hsa-miR-4492 hsa-miR-6721-5p hsa-miR-1245b-5p hsa-miR-30d-5p hsa-miR-7851-3p hsa-miR-302c-3p hsa-miR-6890-3p
hsa-miR-892c-3p hsa-miR-1182 hsa-miR-5187-5p hsa-miR-765 hsa-miR-4697-5p hsa-miR-4324 hsa-miR-223-5p hsa-miR-548j-3p hsa-miR-4513 hsa-miR-10a-3p hsa-miR-497-5p hsa-miR-3199 hsa-miR-3611 hsa-miR-4649-3p hsa-miR-761 hsa-miR-490-5p hsa-miR-940 hsa-miR-3914 hsa-miR-770-5p hsa-miR-186-3p hsa-miR-3613-3p hsa-miR-7162-5p hsa-miR-4441 hsa-miR-4648 hsa-miR-30a-5p
hsa-miR-5692a hsa-miR-148a-3p hsa-miR-224-3p hsa-miR-4452 hsa-miR-526b-3p hsa-miR-4325 hsa-miR-4725-5p hsa-miR-519a-3p hsa-miR-196a-3p hsa-miR-4444 hsa-miR-660-5p hsa-miR-520f-3p hsa-miR-4647 hsa-miR-5000-3p hsa-miR-519c-3p hsa-miR-6733-3p
